# Metabolism: lipid: sterol

Organism: Caenorhabditis elegans
Source: WormCat

Genes (59):
cror-2 stdh-4 daf-9 F12E12.12 C06E4.3 D1054.8 Y47G6A.22 hsd-1 srdf-3 F13D11.4 F28H7.2 dhs-28 mboa-1 C06B8.3 dhcr-7 cror-1 htip-2 F25D1.5 hmgr-1 dhcr-24 stdh-3 obr-2 T01G6.10 hsd-2 Y48B6A.13
obr-3 C06E4.6 Y47G6A.21 dhs-25 mvk-1 dhs-5 ncr-1 dhsl-4 cest-25 let-767 stdh-1 heh-1 F35C8.5 ZK1251.3 Y7A5A.1 stdh-2 daf-22 nlt-1 dhs-2 dhs-29 srdf-2.2 dhs-31 F20G2.2 ZK829.1 daf-36
hmgs-1 C32D5.12 T01G6.1 nta-1 ZK84.2 F26D2.15 W03F9.9 F02C12.2 srdf-2.1
